Organism: Xenopus laevis
Source: Alliance of Genome Resources disease annotations
Evidence codes: IEA electronic annotation

Associated genes (6):
- ifng.L (interferon gamma L homeolog): marker via orthology, IEA based on IFNG (Hsa)
- ifng.S (interferon gamma S homeolog): marker via orthology, IEA based on IFNG (Hsa)
- itgb2.L (integrin subunit beta 2 L homeolog): marker via orthology, IEA based on ITGB2 (Hsa)
- stat4.L (signal transducer and activator of transcription 4 L homeolog): implicated via orthology, IEA based on STAT4 (Hsa)
- tnf.L (tumor necrosis factor L homeolog): marker via orthology, IEA based on TNF (Hsa)
- tnf.S (tumor necrosis factor S homeolog): marker via orthology, IEA based on TNF (Hsa)

Disease: Vogt-Koyanagi-Harada disease
An autoimmune disease that is caused by T helper cell mediated autoimmune attack of melanocytes resulting in inflammation of the inside of the eye, whitening of hair, skin pigment loss, and meningitis.
Identifier: DOID:12297
Synonyms: Harada's disease; uveomeningoencephalitic syndrome; uveomeningoencephalitides; Uveomeningoencephalitis; VKH Syndrome; VKH Syndrome (Vogt Koyanagi Harada)
Parent terms: is a autoimmune disease of skin and connective tissue; is a uveitis; is a syndrome; is a autoimmune disease of the nervous system
